Disease: sarcosinemia
Species: Xenopus laevis
Database: Alliance of Genome Resources disease annotations
Description: An amino acid metabolic disorder characterized by increased concentrations of sarcosine in plasma and urine that has material basis in homozygous or compound heterozygous mutation in the SARDH gene on chromosome 9q34.2.
Identifier: DOID:0112307
Synonyms: deficiency of sarcosin dehydrogenase complex; deficiency of sarcosine dehydrogenase complex; demethylation defect of N-methylglycine; hypersarcosinemia; SARCOS; SARCOSINE DEHYDROGENASE COMPLEX DEFICIENCY
Parent terms: is a autosomal recessive disease; is a mitochondrial metabolism disease; is a amino acid metabolic disorder
Evidence codes: IEA electronic annotation

Associated genes (1):
- sardh.L (sarcosine dehydrogenase L homeolog): implicated via orthology, IEA based on SARDH (Hsa)
